Organism: Homo sapiens
Source: Enrichr library Orphanet Augmented 2021
Set type: genes associated with a disease
Resource: http://www.orphadata.org/

Genes (101):
- ACSS3 (acyl-CoA synthetase short chain family member 3)
- ADGRF5 (adhesion G protein-coupled receptor F5)
- ADGRL4 (adhesion G protein-coupled receptor L4)
- ADRA2A (adrenoceptor alpha 2A)
- ALPK3 (alpha kinase 3)
- ANKRD35 (ankyrin repeat domain 35)
- APLNR (apelin receptor)
- APOD (apolipoprotein D)
- ATP9A (ATPase phospholipid transporting 9A)
- BGN (biglycan)
- C11orf52 (chromosome 11 open reading frame 52)
- C1QTNF5 (C1q and TNF related 5)
- CADPS2 (calcium dependent secretion activator 2)
- CAPN9 (calpain 9)
- CDH11 (cadherin 11)
- CDH5 (cadherin 5)
- CFAP90 (cilia and flagella associated protein 90)
- CGNL1 (cingulin like 1)
- CLEC14A (C-type lectin domain containing 14A)
- CNTN3 (contactin 3)
- COL21A1 (collagen type XXI alpha 1 chain)
- CPXM2 (carboxypeptidase X, M14 family member 2)
- CXCL12 (C-X-C motif chemokine ligand 12)
- CYP4X1 (cytochrome P450 family 4 subfamily X member 1)
- CYYR1 (cysteine and tyrosine rich 1)
- DDAH1 (dimethylarginine dimethylaminohydrolase 1)
- DNALI1 (dynein axonemal light intermediate chain 1)
- EFEMP1 (EGF-like fibulin extracellular matrix protein 1)
- EFS (embryonal Fyn-associated substrate)
- ENTREP1 (endosomal transmembrane epsin interactor 1)
- EPB41L4B (erythrocyte membrane protein band 4.1 like 4B)
- FBXL7 (F-box and leucine rich repeat protein 7)
- FGD5 (FYVE, RhoGEF and PH domain containing 5)
- FMO2 (flavin containing dimethylaniline monoxygenase 2)
- FMOD (fibromodulin)
- FZD4 (frizzled class receptor 4)
- GJA4 (gap junction protein alpha 4)
- GNA14 (G protein subunit alpha 14)
- GPRC5B (G protein-coupled receptor class C group 5 member B)
- HEPH (hephaestin)
- IGFBP5 (insulin like growth factor binding protein 5)
- IL20RA (interleukin 20 receptor subunit alpha)
- IL33 (interleukin 33)
- ISLR (immunoglobulin superfamily containing leucine rich repeat)
- KDR (kinase insert domain receptor)
- KIAA1217 (KIAA1217)
- LDB2 (LIM domain binding 2)
- LRATD1 (LRAT domain containing 1)
- MAGI1 (membrane associated guanylate kinase, WW and PDZ domain containing 1)
- MAOA (monoamine oxidase A)
- MEDAG (mesenteric estrogen dependent adipogenesis)
- MPDZ (multiple PDZ domain crumbs cell polarity complex component)
- MXRA5 (matrix remodeling associated 5)
- MYRIP (myosin VIIA and Rab interacting protein)
- NFIB (nuclear factor I B)
- NME5 (NME/NM23 family member 5)
- NYNRIN (NYN domain and retroviral integrase containing)
- OLFML3 (olfactomedin like 3)
- PAMR1 (peptidase domain containing associated with muscle regeneration 1)
- PARD3B (par-3 family cell polarity regulator beta)
- PARVA (parvin alpha)
- PBX1 (PBX homeobox 1)
- PCDH1 (protocadherin 1)
- PCDHB4 (protocadherin beta 4)
- PCDHGB7 (protocadherin gamma subfamily B, 7)
- PDZRN3 (PDZ domain containing ring finger 3)
- PLPP3 (phospholipid phosphatase 3)
- PLSCR4 (phospholipid scramblase 4)
- POSTN (periostin)
- PRICKLE2 (prickle planar cell polarity protein 2)
- PTPN21 (protein tyrosine phosphatase non-receptor type 21)
- RAI2 (retinoic acid induced 2)
- RAMP2 (receptor activity modifying protein 2)
- RARRES2 (retinoic acid receptor responder 2)
- RASL12 (RAS like family 12)
- RBPMS (RNA binding protein, mRNA processing factor)
- RGS5 (regulator of G protein signaling 5)
- RGS7BP (regulator of G protein signaling 7 binding protein)
- RNF180 (ring finger protein 180)
- SELENBP1 (selenium binding protein 1)
- SELENOP (selenoprotein P)
- SH3D19 (SH3 domain containing 19)
- SHROOM2 (shroom family member 2)
- SLC1A1 (solute carrier family 1 member 1)
- SLC2A10 (solute carrier family 2 member 10)
- SLCO2A1 (solute carrier organic anion transporter family member 2A1)
- SMOC2 (SPARC related modular calcium binding 2)
- SOD3 (superoxide dismutase 3)
- SPARCL1 (SPARC like 1)
- SPATA18 (spermatogenesis associated 18)
- SULF1 (sulfatase 1)
- TCIM (transcriptional and immune response regulator)
- TEK (TEK receptor tyrosine kinase)
- TMEM125 (transmembrane protein 125)
- TMEM150C (transmembrane protein 150C)
- TMEM47 (transmembrane protein 47)
- TRIL (TLR4 interactor with leucine rich repeats)
- TRIM2 (tripartite motif containing 2)
- VWA1 (von Willebrand factor A domain containing 1)
- VWF (von Willebrand factor)
- ZNF423 (zinc finger protein 423)

Gene set: Tufted angioma ORPHA:1063
